GO term: motile cilium
Species: Sus scrofa
Database: Gene Ontology annotations
Description: A cilium which may have a variable arrangement of axonemal microtubules and also contains molecular motors. It may beat with a whip-like pattern that promotes cell motility or transport of fluids and other cells across a cell surface, such as on epithelial cells that line the lumenal ducts of various tissues; or they may display a distinct twirling motion that directs fluid flow asymmetrically across the cellular surface to affect asymmetric body plan organization. Motile cilia can be found in single as well as multiple copies per cell.
Identifier: GO:0031514
Synonyms: motile cilia
Parent terms: is a cilium
Child terms with annotated genes: 9+0 motile cilium (3); 9+2 motile cilium (180)
Aspect: cellular component
Evidence codes: IBA biological aspect of ancestor; IEA electronic annotation; ISS sequence or structural similarity

Genes annotated directly (5):
- CCDC40 (coiled-coil domain 40 molecular ruler complex subunit): is active in, IEA
- ANXA1 (annexin A1): located in, IEA; ISS
- SORD (sorbitol dehydrogenase): located in, IEA; ISS
- ADCY10 (adenylate cyclase 10): colocalizes with, IEA
- LDHC (lactate dehydrogenase C): located in, ISS

Genes annotated directly: located in, IEA (61):
A0A287AE89, A0A8W4F6V0, AKAP4, BBS1, BBS4, BRWD1, CABS1, CABYR, CCDC181, CD24, CEP89, CFAP36, CFAP45, CFAP65, DAAM1, DCDC2C, DLD, DNAH1, DNAH12, DNAH14, DNAH2, DNAH3, DNAH5, DNAH6, DNAH7,
DNAH8, DNAH9, DNAI4, DNAJB13, DNALI1, DRC4, DRC9, DYNC2H1, DYNC2LI1, DYNLT4, GLI2, HIF1A, IFT20, IFT27, IFT88, INTU, LOC100516852, LRRC46, MKKS, MORN5, NPHP1, ODF1, ODF2, PAFAH1B1, PKD1,
RSPH1, RSPH9, SAXO1, SCNN1A, SLC9C1, SPA17, SPEF2, STARD10, TSSK3, TSSK4, WDR19

Genes annotated directly: is active in, IBA (9):
TSGA10, CATSPERG, ARL13A, CFAP70, A0A286ZSU5, WDR54, MNS1, CEP20, CFAP161

Genes annotated directly: is active in, IBA | located in, IEA (6):
BBS2, DRC7, IFT46, IQUB, ROPN1, ROPN1L

Further genes annotated to more specific terms (142):
SPMIP10 SPATA19 CFAP43 CCDC146 BBOF1 NME8 EPPIN C9H11orf42 LDHA CFAP57 DEFB4A TUBB CLPSL2 FSCB CATSPER2 ATP1A1 NME5 SQSTM1 CFAP221 SLC26A8 PTCHD3 CATSPERD ENKUR ATP1A4 ATP1B1
TMEM217 GK2 SLC26A3 DNAH11 ADGB PSMA6 TUBB4A TACR1 CCDC42 RHO SLC9B2 CCDC34 CROCC DNAI2 CFAP20 CST11 CFAP141 TUBB1 TEKT2 PRKACA IFT172 CUL3 IRGC CFAP95 LYZL6
RIBC2 VDAC2 TEKTL1 LRRC23 CD52 CFAP58 QRICH2 KCNU1 CFAP77 CIMIP2A AK8 DNAH17 TXNDC2 CIMIP2C NME7 RSPH6A DRC5 HVCN1 CIMAP1A SPMIP8 SEPTIN7 I3LTW2 CFAP69 SPMIP9 FSIP2
ABHD2 TEKT3 CATSPERE CFAP52 CATSPER1 GSTM3 CCR6 TSSK6 PIERCE2 ODAD3 CATSPER3 TEKTIP1 SEPTIN4 EFHB HYAL3 RIBC1 VPS13A HSPD1 ZMYND12 TEKT4 ODAD4 PACRG KATNIP IFT81 LYZL4
SPACA3 KIF9 ATP2B4 TEKT5 SLIRP TPPP2 RAP1A EFCAB9 PMFBP1 CFAP90 TTC29 CETN1 CATSPERZ AK7 CLXN CFAP276 SPACA9 TACR3 TACR2 ACADS DRC1 TTLL3 PGK2 TUBB3 TBC1D21
SPMIP6 DRC8 TCP11 DNAI1 CATSPERH CNBD2 TTLL8 PFKM DNAH10 CFAP61 CETN2 MROH2B CFAP210 TMEM232 SPAG16 EFHC2 ADAM32
